# chemical compound accumulation: decreased (2-ethyl-4-hydroxy-5-methyl-3(2H)-furanone)

Organism: Saccharomyces cerevisiae S288C
Source: Saccharomyces Genome Database phenotype annotations

Genes whose perturbation gives this phenotype (1):
- YNL134C (uncharacterized protein): null, classical genetics, approximate 60% decrease PMID:27865643

Parent terms: is a chemical compound accumulation: decreased
